Tumor suppressor activity of SMARCB1
Homo sapiens, miEAA, miRPathDB WikiPathways mature

microRNAs (33):
- hsa-let-7b-5p
- hsa-miR-1-5p
- hsa-miR-101-3p
- hsa-miR-105-5p
- hsa-miR-125b-5p
- hsa-miR-129-2-3p
- hsa-miR-133b
- hsa-miR-138-5p
- hsa-miR-144-3p
- hsa-miR-155-5p
- hsa-miR-185-5p
- hsa-miR-206
- hsa-miR-212-3p
- hsa-miR-218-5p
- hsa-miR-324-5p
- hsa-miR-34a-5p
- hsa-miR-34b-3p
- hsa-miR-3613-5p
- hsa-miR-3688-5p
- hsa-miR-432-3p
- hsa-miR-4426
- hsa-miR-4643
- hsa-miR-4647
- hsa-miR-4662b
- hsa-miR-4750-3p
- hsa-miR-486-5p
- hsa-miR-494-3p
- hsa-miR-506-3p
- hsa-miR-561-5p
- hsa-miR-5682
- hsa-miR-6777-5p
- hsa-miR-6868-5p
- hsa-miR-6889-5p
